Disease: peripheral T-cell lymphoma
Species: Mus musculus
Database: Rat Genome Database disease ontology annotations
Description: A mature T-cell and NK-cell lymphoma includes a group of T-cell lymphomas that develop away from the thymus.
Identifier: DOID:0050749
Synonyms: peripheral T-cell lymphomas
Parent terms: is a mature T-cell and NK-cell lymphoma; is a T-cell non-Hodgkin lymphoma
Child terms with annotated genes: primary cutaneous T-cell non-Hodgkin lymphoma (53)
Evidence codes: IAGP association of genotype and phenotype; IMP mutant phenotype; ISO sequence orthology

Genes annotated directly (13):
- Atm (ataxia telangiectasia mutated): ISO from CTD PMID:24413734
- B2m (beta-2 microglobulin): ISO from CTD PMID:24413734
- Cd1d1 (CD1d1 antigen): IMP PMID:27069116
- Cd28 (CD28 antigen): ISO from CTD PMID:26192916
- Dnmt3a (DNA methyltransferase 3A): ISO from CTD PMID:24413734
- Fyn (Fyn proto-oncogene, Src family tyrosine kinase): ISO from CTD PMID:24413734
- Idh2 (isocitrate dehydrogenase 2 (NADP+), mitochondrial): ISO from CTD PMID:24413734
- Irf4 (interferon regulatory factor 4): ISO PMID:18987657
- Nectin2 (nectin cell adhesion molecule 2): ISO from CTD PMID:28659334
- Rc3h1 (RING CCCH (C3H) domains 1): IAGP from MouseDO
- Rhoa (ras homolog family member A): ISO from CTD PMID:24413734
- Tet2 (tet methylcytosine dioxygenase 2): ISO from CTD PMID:24413734
- Tnfsf8 (tumor necrosis factor (ligand) superfamily, member 8): ISO from CTD PMID:9058727

Further genes annotated to more specific terms (46):
Arid1a, Bax, Bcl10, Braf, Brd9, Card11, Ccl20, Ccl26, Ccr4, Ccr6, Cdkn1b, Cdkn2a, Cdkn2b, Chd3, Clu, Crebbp, Ctcf, Ctla4, Fas, H2-Ab1, Havcr2, Hif1a, Il18, Il2rg, Il4,
Kmt2c, Kmt2d, Mapk1, Mcl1, Mir22, Nfkb2, Plcg1, Prkcq, Prkg1, Pten, Rb1, Rps6ka1, Smarca4, Sod2, Stat4, Stat5b, Tgfb1, Tnfaip3, Tnfrsf1b, Trp53, Zeb1
